Pathway: Trichlormethiazide Action Pathway
Species: Mus musculus
Database: SMPDB, Enrichment Map gene sets
Identifier: SMP0000121
Note: members projected from human orthologs

Genes (27):
Scnn1b, Nr3c2, Slc3a1, Slc1a1, Atp1b3, Slc12a1, Scnn1a, Atp1b2, Slc7a7, Slc38a4, Slc22a6, Scnn1g, Atp1b1, Slc7a9, Slc7a6, Atp1a2, Slc7a8, Slc7a5, Atp1a1, Slc6a20a, Slc3a2, Clcnkb, Slc12a6, Atp1a3, Slc14a2,
Slc22a2, Slc12a3
